Organism: Aspergillus nidulans FGSC A4
Source: Gene Ontology annotations
Aspect: biological process
Evidence codes: IMP mutant phenotype

Genes annotated directly (1):
- ace1 (protein sltA): acts upstream of or within, IMP PMID:18471095

Further genes annotated to more specific terms (113):
ANIA_04266, ANIA_10136, ANIA_08029, ANIA_04478, ANIA_05743, ANIA_03223, ANIA_04814, ANIA_09023, sod2, ANIA_05088, ANIA_06400, ANIA_01876, sreA, ANIA_05187, ANIA_07250, ANIA_03681, ANIA_10630, sidA, ANIA_08830, ANIA_06232, ANIA_05529, pmr1, ANIA_10804, ANIA_07567, ANIA_10893,
ANIA_06940, ANIA_00110, ANIA_01628, ANIA_07011, ANIA_02508, pmcC, ANIA_04766, pmcA, mac1, ANIA_04842, ANIA_08197, ANIA_10250, ANIA_01973, ANIA_05132, ANIA_04906, ANIA_05583, ANIA_01924, ANIA_06642, ANIA_03837, ANIA_00318, ANIA_03231, yvc1, ANIA_04859, ANIA_10155, ANIA_07673,
ANIA_00471, ANIA_04932, catA, ANIA_08791, ANIA_11138, ANIA_03122, ANIA_06107, ANIA_08499, ANIA_02056, ANIA_03686, ANIA_02827, ANIA_04131, skpA, atm1, ANIA_04990, ANIA_03168, ANIA_01076, ANIA_05035, ANIA_04235, sit1, ANIA_04655, ANIA_02943, ANIA_02288, ANIA_07510, ANIA_01211,
ANIA_06053, ANIA_07173, ANIA_07981, ANIA_10876, ANIA_05636, sidC, ANIA_08864, ANIA_06531, sodA, ANIA_07518, ANIA_07662, ANIA_07603, ANIA_05606, ANIA_05633, mirC, ANIA_08710, ANIA_05083, ANIA_07571, ANIA_01986, ANIA_05347, ANIA_06986, ANIA_10982, ANIA_05151, ANIA_01920, ANIA_01795,
ANIA_05049, hapX, ANIA_00789, ANIA_00773, pmcB, ANIA_10367, ANIA_03117, mirA, mirB, ctpA, ANIA_05821, ANIA_05856, ANIA_03208

GO term: monoatomic cation homeostasis
Any process involved in the maintenance of an internal steady state of monoatomic cations within an organism or cell. Monatomic cations (also called simple cations) are cations consisting of exactly one atom.
Identifier: GO:0055080
Parent terms: is a monoatomic ion homeostasis
Child terms with annotated genes: regulation of pH (15); magnesium ion homeostasis (6); intracellular monoatomic cation homeostasis (109); copper ion homeostasis (7); manganese ion homeostasis (4); calcium ion homeostasis (30); potassium ion homeostasis (11)
